Organism: Homo sapiens
Source: Enrichr library Enrichr Users Contributed Lists 2020
Set type: gene lists contributed by users
Resource: https://maayanlab.cloud/Enrichr

Genes (1385):
AAAS, AACS, AAMP, AARS2, AASS, ABCA1, ABCA9, ABCF1, ABCG2, ABHD14A, ABI1, ABTB2, ACACA, ACADM, ACBD3, ACCS, ACIN1, ACKR2, ACOT7, ACP2, ACSBG1, ACSF3, ACTN1, ACVR1B, ADAM10,
ADAM22, ADAM8, ADAM9, ADAMTS17, ADAMTSL2, ADAMTSL3, ADAP2, ADGB, ADGRB3, ADGRE2, ADGRE5, ADGRF2P, ADGRG1, ADGRG6, ADRA1B, ADRA2A, AFAP1, AFG2A, AGAP2, AGK, AGPAT2, AGPS, AK7, AKAP8, AKNAD1,
ALDH1A1, ALDH1L2, ALDH3B2, ALDH4A1, ALDH9A1, ALG3, ALX4, AMBRA1, ANAPC1, ANKFY1, ANKIB1, ANKRA2, ANKRD11, ANKRD26, ANKRD34B, ANKRD34C, ANKRD35, ANKRD44, ANO10, ANO6, ANXA4, ANXA6, AP2A1, AP2A2, APC,
APP, AR, ARHGAP25, ARHGAP31, ARHGAP5, ARHGEF11, ARHGEF2, ARHGEF3, ARHGEF6, ARID1B, ARID4A, ARL14EP, ARMCX1, ARRDC3, ARSA, ARV1, ASB18, ASCL1, ASIC1, ASXL2, ATE1, ATF5, ATF6, ATL1, ATL3,
ATP1B2, ATP6V0A2, ATP8A1, ATP9A, ATRX, ATXN2, B3GALNT2, B3GLCT, B4GALNT1, B4GALT5, BBS2, BBS4, BBX, BCAP31, BCAR3, BCAS1, BCAS3, BCKDK, BCL6, BCOR, BECN1, BEND3, BMI1, BMP1, BMP4,
BMPR2, BMS1, BNIP1, BOP1, BRINP2, BRMS1, BRMS1L, BRPF3, BTBD9, C2CD2, C2CD3, CACNA1G, CACNA2D4, CACNG7, CACTIN, CADM2, CAMK1G, CAMKMT, CARNS1, CASP8AP2, CASR, CAT, CBFB, CBLN3, CCDC112,
CCDC117, CCDC122, CCDC125, CCDC158, CCDC166, CCDC174, CCDC180, CCDC186, CCDC33, CCDC40, CCDC59, CCDC82, CCDC85C, CCDC88C, CCNA2, CCNF, CCNG1, CCP110, CCSAP, CCSER2, CD160, CD244, CD34, CD53, CD83,
CDCA4, CDH19, CDH20, CDH8, CDK14, CDK5RAP1, CDK8, CDKN2C, CDR2, CDR2L, CDYL2, CEBPZ, CENPP, CENPW, CEP128, CEP170, CEP170B, CEP290, CEP63, CEP68, CETN3, CFAP45, CGRRF1, CHCHD1, CHD4,
CHMP6, CHN2, CHRNB2, CHST2, CHST9, CIB1, CISD1, CIT, CIZ1, CKAP2, CKAP2L, CKAP4, CLCN2, CLDN1, CLIC5, CLMP, CLN3, CLN6, CLSTN2, CLTB, CMC2, CMTM5, CMTR2, CNOT4, CNOT6L,
CNOT8, CNP, CNTN1, CNTN6, COA7, COG1, COG3, COG5, COL9A2, COMMD3-BMI1, COPG2, COPS8, COTL1, COX6A2, CPE, CPEB4, CPNE3, CPNE4, CPNE6, CPSF1, CPSF4L, CRABP1, CRYBA2, CSDE1, CSF3R,
CSNK1E, CSPG5, CSRP2, CSTF1, CTCF, CTHRC1, CTNNA1, CTNND2, CTPS2, CTSK, CTSL, CTSV, CTTNBP2NL, CUL2, CUL4B, CWC27, CXCL16, CYB561D1, CYP7B1, DAAM2, DAB2IP, DAPK1, DAPP1, DAZ1, DAZ2,
DAZ3, DAZ4, DAZL, DBN1, DBX2, DCAF12, DCC, DCLK3, DCLRE1C, DCX, DDAH2, DDO, DDR1, DDX21, DDX28, DDX3X, DDX42, DDX51, DDX56, DENND2D, DENND3, DHX8, DIAPH1, DIDO1, DIRAS2,
DLD, DLEC1, DLG3, DLG5, DMAP1, DMBX1, DMD, DNAH5, DNAJB9, DNAJC13, DNAJC24, DND1, DNM3, DNMT3A, DOC2A, DOCK1, DPF1, DPP3, DPP4, DPP6, DPP9, DPY19L4, DRAXIN, DSCAM, DSP,
DST, DTNA, DTNB, DZIP1, E4F1, EBAG9, EBPL, EDARADD, EDNRB, EDRF1, EEF1D, EEPD1, EFCC1, EFL1, EFR3B, EGR2, EIF2A, EIF2B3, EIF3C, EIF3CL, EIF3F, EIF4A2, EIF4A3, EIF4E2, EIF6,
ELF4, ELMOD3, ELOVL5, ENDOD1, ENO4, ENPP2, ENTPD5, EPAS1, EPB41L4A, EPG5, EPHB1, EPHB4, EPHX4, EPN3, ERBIN, ERCC6L2, ERICH5, ERMARD, ERMN, ERN1, ESF1, ESRRB, ETFA, ETS1, EVI2A,
EXOC3, EXOC6B, EXOC8, F8, FA2H, FADS6, FAH, FAHD2A, FAHD2B, FAR1, FBL, FBLN2, FBXL14, FBXO32, FBXO7, FBXW8, FCGRT, FCHO2, FEZF2, FGD5, FGF10, FGF9, FIP1L1, FKBP10, FKBP6,
FOLH1, FOLH1B, FOXF1, FOXP2, FOXRED2, FSBP, FSTL1, FXN, FYRD1, FZD4, GABPA, GABPB1, GABRA3, GABRB1, GABRD, GADD45G, GALNT6, GANC, GAP43, GAS6, GATM, GCC1, GCDH, GDI2, GEMIN4,
GEMIN8, GFPT1, GFRA2, GGNBP1, GGPS1, GGT5, GGT7, GINS4, GJA1, GJC2, GJC3, GLI2, GLRA4, GLUD1, GLUD2, GLUL, GMCL1, GMCL2, GNA12, GNA13, GNAI3, GNAO1, GNL1, GNL2, GNMT,
GOLGA4, GOLGA5, GOLGA7B, GOLIM4, GOLPH3L, GON4L, GPATCH4, GPC6, GPD1L, GPKOW, GPN2, GPR146, GPR150, GPR155, GPR176, GPR37, GPR61, GPR83, GPRIN3, GRB2, GRIK3, GRM1, GRM8, GRP, GRPR,
GRSF1, GRTP1, GSTM1, GSTM4, GSTM5, GTF2F1, GTF2H1, GTF2IRD1, GTPBP4, GUCD1, GULP1, HADHA, HAPLN4, HBS1L, HDAC1, HDAC2, HDAC7, HDX, HEATR5B, HEG1, HELB, HENMT1, HEPACAM, HERC3, HEY1,
HGF, HID1, HIF1A, HK2, HMGCS1, HNRNPD, HNRNPH2, HNRNPH3, HOOK2, HRH2, HS6ST3, HSD17B12, HSF2, HSP90AB1, HSP90AB3P, HSPA4, HSPA8, HSPA9, HTR7, HTRA1, HTRA3, HYAL1, HYI, HYOU1, ID3,
IDE, IDNK, IER5L, IFNGR1, IFT38, IFT46, IGDCC3, IGHD, IKZF1, IL2RA, ING1, ING2, INO80B, INO80C, INPP4A, INSC, INTS4, INTS8, INVS, IP6K2, IPCEF1, IPO4, IQSEC1, IQSEC3, IRF2BPL,
IRF6, IST1, ITGA5, ITGA7, ITGB6, ITGB8, ITIH5, JADE2, JAGN1, JAK3, JAKMIP2, JAM2, JAM3, JCHAIN, JRK, JUN, KANK3, KBTBD2, KBTBD3, KCNA3, KCNA5, KCNIP3, KCNJ10, KCNJ14, KCNK1,
KCNN3, KCTD15, KDELR2, KDM4A, KDM4D, KDM4E, KDM4F, KHDRBS1, KIF16B, KIF1B, KIF21A, KIF21B, KIF2A, KIF3A, KIF3C, KIRREL3, KIT, KLF10, KLF15, KLHDC1, KLHDC7A, KLHL14, KLHL21, KLHL25, KLHL31,
KLHL36, KLHL4, KNOP1, KRT2, KY, LAMP5, LARP1, LARP6, LARS2, LAS1L, LAYN, LCA5L, LCP1, LDHB, LEFTY2, LEO1, LGALS12, LGI1, LHFPL5, LHX4, LIF, LIN52, LINS1, LIPA, LMBRD2,
LPL, LRCH4, LRP3, LRRC10B, LRRC4C, LRRC8D, LRRC9, LRRCC1, LTBP4, LUM, LY96, LYAR, MAF1, MAFA, MAFB, MAG, MAGEE2, MAGI3, MAL, MAN2B1, MAOA, MAP2K2, MAP4K4, MAPK12, MAPK7,
MAPRE2, MARVELD1, MASP1, MAST1, MAST4, MASTL, MATN2, MB, MBD5, MBOAT4, MBP, MC4R, MCM5, MCM7, MDFIC, MDH2, MED11, MED13L, MED14, MED17, MED26, MED30, MEI4, MEIS2, METTL5,
MFSD1, MFSD11, MFSD6, MGAT3, MGAT5, MGRN1, MIA, MIB2, MICAL1, MICALL1, MIF4GD, MINPP1, MIR155HG, MITD1, MKLN1, MLH1, MLLT10, MLLT6, MLX, MLXIP, MMP15, MMP24, MOB3C, MOBP, MOG,
MOGS, MORF4L2, MPZL3, MR1, MRO, MRPL2, MRPL32, MRPL4, MRPL47, MRPS31, MSH3, MSI1, MSMO1, MSN, MTCL2, MTM1, MTMR10, MTOR, MTRF1, MTRR, MTSS1, MXRA7, MYD88, MYL12A, MYL12B,
MYL9, MYO18A, MYO6, MYO7A, MYOC, MYRF, MYRIP, MYT1L, N4BP3, NACC2, NADK2, NAPEPLD, NAPSA, NAT9, NAV3, NBAS, NBN, NBR1, NCAPG2, NCBP3, NCKAP1, NCLN, NCOA4, NCOA7, NDNF,
NDRG2, NEAT1, NECAP2, NECTIN1, NECTIN3, NEDD4L, NEFM, NEIL1, NEK10, NEK3, NEK8, NEO1, NES, NET1, NEUROD4, NFATC1, NFIB, NGB, NHEJ1, NHLRC1, NHLRC4, NIFK, NIN, NIPA2, NIPAL2,
NIT2, NKAIN1, NKD1, NKD2, NLN, NMT1, NOL4, NOL6, NOM1, NOP16, NOP9, NPAT, NPHP4, NR3C2, NRP2, NSRP1, NSUN2, NTHL1, NTMT1, NTSR2, NUDCD1, NUDCD2, NUDT10, NUDT11, NUDT12,
NUP35, NUSAP1, NXPH3, NYNRIN, ODF2, OGDHL, OIP5, OLA1, OLR1, OMG, OPALIN, ORC6, OSBPL10, OSBPL1A, OSBPL3, OTOGL, OTUD4, P3H1, PABPN1, PAIP2B, PANX1, PAPSS2, PARG, PARL, PATZ1,
PAX5, PBRM1, PCBD1, PCCA, PCDH1, PCDH10, PCDHA11, PCDHA9, PCDHB10, PCDHB14, PCDHB15, PCDHB9, PCOLCE, PCSK1N, PCYT1A, PDE2A, PDE4B, PDE5A, PDE6A, PDIA3, PDZD11, PDZD8, PDZD9, PDZRN3, PELP1,
PERM1, PEX12, PEX7, PFKP, PGAP1, PHC1, PHF3, PHKG2, PHLDA3, PHLDB1, PHLPP1, PHLPP2, PHYHIPL, PIGA, PIK3C2A, PIK3CA, PIK3CB, PIK3CG, PIK3R2, PITPNC1, PKN2, PKP4, PLA2G6, PLAGL1, PLAU,
PLCXD1, PLD1, PLEC, PLEKHA5, PLEKHG1, PLEKHG3, PLEKHH1, PLEKHN1, PLIN3, PLIN4, PLK3, PLOD2, PLP1, PLPP7, PLS1, PLS3, PMM2, PMP22, PNN, PNPLA6, POC5, PODXL2, POF1B, POGK, POLL,
POLR2C, POLR2K, POLR3B, POLR3C, POLR3H, PON2, POU3F4, PPAT, PPIE, PPIF, PPIG, PPP1CC, PPP1R11, PPP1R9A, PPP6R3, PPTC7, PREX2, PRMT5, PROSER2, PRP4K, PRPF18, PRR15, PRSS23, PRSS35, PSAT1,
PSMB3, PSMD11, PSMD6, PSME1, PTAFR, PTCRA, PTDSS1, PTGES3, PTK2B, PTPN7, PTPRB, PTPRM, PTPRZ1, PTTG1, PTTG2, PTTG3P, PUM3, PUS10, PUS3, PUS7L, PVALB, PYGB, PYGL, PYURF, R3HCC1L,
R3HDM2, RAB14, RAB2B, RAB33B, RAB9B, RABEPK, RACGAP1, RAD21, RAD51AP1, RAI2, RANBP1, RANBP17, RAP1A, RAPGEF6, RASGEF1C, RASGRF2, RASGRP4, RAVER1, RBM15B, RBMX, RBMX2, RBPMS2, RBSN, RCAN3, RCBTB1,
RCOR3, RDX, RELL1, RELT, RERG, REST, RFT1, RFTN2, RGS3, RGS9, RHOBTB3, RHOG, RHOQ, RIIAD1, RIMKLA, RIMS2, RND1, RNF10, RNF169, RNF170, RNF216, RNGTT, RNLS, RPAP3, RPH3A,
RPH3AL, RPL12, RPL34, RPP14, RPS6KA2, RRAS2, RRBP1, RRM1, RRP12, RSPO1, RSPRY1, RTKN2, RTN4IP1, RWDD1, S1PR1, SAAL1, SAMM50, SAMSN1, SAMTOR, SAP25, SARDH, SARS2, SASH1, SASH3, SBF2,
SCAF8, SCN1A, SCN8A, SCPEP1, SCRG1, SCUBE3, SDC4, SEBOX, SEC24B, SELENBP1, SEMA3C, SEMA3E, SEMA4D, SEMA5B, SEMA6A, SEMA6B, SEMA6C, SEMA6D, SEPHS2, SERPINB9, SERPIND1, SERPINE2, SESN3, SETD2, SETD5,
SEZ6L, SF3B4, SGPP1, SGSM2, SHANK1, SHANK3, SHARPIN, SHC4, SHH, SHKBP1, SHTN1, SIAH2, SIN3B, SIPA1L2, SIRT4, SKI, SLAIN1, SLC12A2, SLC12A9, SLC15A2, SLC15A4, SLC16A14, SLC16A5, SLC16A6, SLC17A2,
SLC17A8, SLC1A4, SLC20A1, SLC24A3, SLC25A25, SLC27A4, SLC29A3, SLC2A1, SLC2A13, SLC30A1, SLC30A4, SLC30A6, SLC35B3, SLC35B4, SLC35D2, SLC35E4, SLC35F5, SLC37A4, SLC38A1, SLC44A2, SLC5A3, SLC7A5, SLC8A3, SLC9A2, SLC9A8,
SLCO2A1, SLITRK1, SLITRK4, SLX1A, SLX1B, SLX4IP, SMAD4, SMC3, SMCO4, SMG1, SMG7, SMIM15, SMIM18, SMOC2, SMPDL3A, SMTN, SMYD5, SNAP25, SNCAIP, SND1, SNRNP35, SNRPB2, SNRPC, SNTG1, SNW1,
SNX25, SNX27, SOCS2, SOD3, SOWAHA, SOX10, SOX13, SOX2, SOX21, SOX6, SOX9, SP1, SP3, SPCS3, SPG21, SPG7, SPMAP2, SPOCK1, SPOCK2, SPPL2B, SPRED1, SPRY3, SPRY4, SPTBN5, SQLE,
SQSTM1, SRBD1, SRP68, SRPRB, SRRD, SRSF4, SRSF6, SSB, ST3GAL6, ST6GAL2, ST6GALNAC3, STAM, STAMBPL1, STIL, STK17B, STOX2, STRN, STX8, STXBP3, SUCLA2, SUGT1, SULF1, SULF2, SUMF2, SUSD1,
SV2A, SV2B, SWAP70, SYCP3, SYN1, SYNC, SYNGR3, SYPL2, SYT13, SYT2, SYT3, SYTL5, TADA2B, TADA3, TAF10, TAF5, TAF8, TAMM41, TAOK3, TARBP2, TARDBP, TBC1D24, TBC1D5, TBC1D7, TBC1D9B,
TBCC, TBCCD1, TBCEL, TBKBP1, TBL2, TBP, TBR1, TCEA1, TDO2, TDRP, TEX2, TFCP2L1, TFE3, TFIP11, TGFB1, TGFB2, THBD, THEMIS2, THOC2, TICAM1, TIFAB, TIGAR, TIMM13, TJP1, TLE3,
TLE4, TM7SF3, TMCC3, TMCO6, TMEFF2, TMEM106B, TMEM114, TMEM132A, TMEM132B, TMEM141, TMEM14A, TMEM184B, TMEM191B, TMEM191C, TMEM192, TMEM196, TMEM220, TMEM232, TMEM278, TMEM35B, TMEM74, TMPPE, TNC, TNFRSF18, TNIP1,
TNR, TNRC18, TOM1, TOMM34, TOP1MT, TOP2B, TPM4, TPRKB, TPST1, TPTEP2-CSNK1E, TRAF2, TRAF3IP3, TRAF4, TRAFD1, TRANK1, TRAPPC4, TRAPPC6A, TRIL, TRIM23, TRIM33, TRIM36, TRIP13, TRMT2A, TRMT61A, TSGA10,
TSHZ1, TSPAN15, TSPAN2, TSPAN3, TSPAN31, TSPAN9, TSPO, TSPYL4, TTC32, TTC38, TTC39B, TTC7B, TTF2, TTLL4, TTLL7, TTYH1, TUBAL3, TXNDC12, TXNIP, UBA2, UBA3, UBAP2, UBAP2L, UBE2C, UBE2T,
UBE2W, UBN1, UBN2, UBQLN1, UBQLN2, UBTD2, UBXN2B, UFSP2, UMODL1, UNC13C, UNC5B, UNC93B1, UPF3A, USP15, USP2, USP27X, USP42, USP47, USP51, USP54, USP8, UTP3, UTP6, UVRAG, VAMP5,
VANGL2, VCAN, VCL, VKORC1, VPS16, VPS39, VPS45, VPS53, VRK2, VSTM2A, VSTM4, VSTM5, VWA3A, WDPCP, WDR25, WDR55, WDR59, WDR70, WDR73, WDR91, WHAMM, WIZ, WNT10A, WNT5A, WNT7B,
XAB2, XAF1, XKR6, XPOT, XRCC3, YES1, YIF1A, YRDC, YY1AP1, ZBED3, ZBED4, ZBTB17, ZBTB25, ZBTB3, ZBTB33, ZBTB39, ZBTB5, ZC3H12D, ZC3H13, ZC3H3, ZCCHC2, ZDHHC14, ZDHHC19, ZDHHC9, ZFP28,
ZFP36, ZFP36L1, ZFP41, ZIK1, ZMIZ2, ZMPSTE24, ZMYM1, ZRSR2, ZRSR2P1, ZSWIM6

Gene list: RThresCons.incFXIP.decTSCIP
